# Metachromatic Leukodystrophy due to Saposin B Deficiency

Organism: Rattus norvegicus
Source: Rat Genome Database disease ontology annotations
Evidence codes: ISO sequence orthology

Genes annotated directly (1):
- Psap (prosaposin): ISO from CTD; ISO from OMIM; ISO from ClinVar PMID:1689485

Identifier: DOID:9004615
Synonyms: metachromatic leukodystrophy due to cerebroside sulfatase activator deficiency; MLDSAPB; saposin B deficiency
Parent terms: is a metachromatic leukodystrophy
